Compound: roscovitine
Species: Homo sapiens
Database: DSigDB
Evidence: PubChem bioassay activity

Targets (3):
- GEM (GTP binding protein overexpressed in skeletal muscle)
- TDP1 (tyrosyl-DNA phosphodiesterase 1): Potency 22.0248 uM; Potency 24.7122 uM
- SMN2 (survival of motor neuron 2, centromeric): Potency 12.5893 uM; Potency 17.7828 uM
